Transcription factor: GZF1 (GDNF inducible zinc finger protein 1)
Species: Homo sapiens
Database: ChEA3 tissue library, osteoblast
Content: genes co-expressed with the factor in samples of this tissue

Co-expressed genes (300):
NAV1, CHSY1, HSPA13, PICALM, RAB6A, GRB10, DERL1, MAPK6, TMED7, UBE2G1, MTMR9, DPY19L1, EPRS1, SLC30A9, TMED2, COL5A1, MTMR7, KDM7A, LRRFIP1, LEMD3, BPNT2, PIGA, LMAN1, WDR47, HOMER1,
KLHL28, LOXL2, ARFGAP3, TARS1, YWHAG, ZBED4, USP7, TOMM70, GOLT1B, UBE3A, SELENOI, WDR44, RAB10, EXOC5, TMEM181, GPR180, OPN1SW, CDC73, WDR41, NAA25, GALNT4, CEP120, CARS1, VLDLR, POLR3B,
MTHFD2, AGPS, CAMSAP1, KLF7, KCTD15, UGGT2, PGM2L1, CEBPG, RCAN1, DOCK7, TLE3, MBTPS2, ATP7A, CTC-359D24.3, TNPO3, CRYBG3, ASAH2, FAM171A1, YME1L1, FEM1C, UBE3C, AMMECR1, BIRC2, VKORC1L1, ULBP3,
CALU, ZNF770, MXD1, SACS, TFRC, CDYL2, ZNF180, LIMS1, IBTK, LTN1, PGM3, ANO6, SUCO, PPP1R12A, TMTC3, PAK2, ZNF569, KLHDC10, ARCN1, MAGI3, FNDC3B, SHOC2, ZNF518A, GALNT18, SMAP1,
BAG5, UFL1, ELMOD2, ZKSCAN2, CDC42SE2, TET2, BMAL1, FAR1, RNF111, SSR1, ULBP1, GTF2A1, AL022067.1, MACO1, GNAI3, ZNF41, ASNS, GPAM, STT3A, SEC61A1, KIF1B, GNA13, RBAK, KDM5B, RNGTT,
GAB3, OXSR1, MSANTD3-TMEFF1, CDH2, CKAP4, ELOA, USPL1, ITGA5, ZNF616, STC2, CCIN, LRP12, BICD2, USP47, DNAJC3, DOK5, ALG10B, PREP, KMT5B, TAF5L, ZNF627, HOOK3, GALNT2, PJA2, ZNF644,
ZBTB6, ZNF146, CCSAP, PVR, EMC1, PANX1, USO1, CRPPA, SMARCAD1, ATP7B, ZNF14, ALKBH8, MTPN, MED17, IQGAP1, GRSF1, LMBRD2, RNF122, IREB2, CCDC47, VPS37A, ZNF24, BTBD7, SLC35E1, GNPNAT1,
ZBTB21, TES, STX2, UAP1, OPA1, ZNF697, CUL2, CREB5, SLC16A1, NUP58, OSBP, MIGA1, RSPRY1, TMX3, GLYAT, CSNK2A1, CHD1L, CHSY3, FRYL, TAS2R14, GPATCH11, ABCB10, SEC23A, TGFBI, FN1,
PPP3CC, MTMR2, WNK3, RLF, PPP1R15B, HLTF, PTAR1, C5orf24, DNM1L, FAM114A2, PHTF2, RAB3GAP2, MTDH, LONRF1, SLC16A9, CEP170, COPB1, SGTB, TOMM20, CUL5, ZNF542P, ZBED8L, ADAM12, ZNF823, RELCH,
PPP2R5E, TMEM263, CHM, RAD17, ZNF518B, TM2D2, PIBF1, SPRY3, PRKAR2A, MAPK1, SLC30A6, EML1, SLC8A1, BLZF1, STAM2, AMMECR1L, MMGT1, SLC15A4, SH3GLB1, MBLAC2, MTMR12, DIS3, P4HA2, ATOSB, COL5A2,
NGLY1, GUF1, CNEP1R1, ERRFI1, PARG, OSBPL6, YARS1, TDG, MED14, TRUB1, LCN1, MFAP3, CAMSAP2, NREP, DCUN1D4, NFYA, RNF216P1, KY, MARCHF7, SEC24D, LYSMD1, P4HA1, SIRT1, SLC35B4, ARHGEF2,
STK39, INHBA, CASK, ENTPD5, ERC1, TNS1, KDM4A, ITGAV, TATDN2P3, PBRM1, RNF216, FKBP14, RAB3A, GAREM2, ADCY7, PLOD1, ARF6, EXOC1, ARFIP1, GFPT1, SMIM13, LYSMD3, ARPC5, STYX, NXPH4
